Disease: Hennekam syndrome
Species: Homo sapiens
Database: Rat Genome Database disease ontology annotations
Description: A lymphatic system disease characterized by he presence of intestinal lymphangiectasia, mental retardation, and characteristic facial anomalies. It is inherited in an autosomal recessive pattern. Most individuals with Hennekam syndrome have characteristic facial abnormalities, such as a flat face with accompanying puffy eyelids and hypertelorism; the nasal bridge is typically flat and the ears are typically small. Congenital extremity and genital lymphedema is present in most patients.
Identifier: DOID:0060366
Synonyms: generalized lymphatic dysplasia; Hennekam Lymphangiectasia Lymphedema Syndrome; Lymphangiectasies and lymphedema Hennekam type; lymphedema-lymphangiectasia-intellectual disability syndrome; lymphedem-lymphangiectasia-intellectual disability syndrome
Parent terms: is a syndrome; is a lymphedema; is a lymphatic system disease; is a Intestinal Lymphangiectasis; is a Craniofacial Abnormalities
Child terms with annotated genes: Hennekam Lymphangiectasia-Lymphedema Syndrome 2 (1); Hennekam Lymphangiectasia-Lymphedema Syndrome 1 (2); Hennekam Lymphangiectasia-Lymphedema Syndrome 3 (1)
Evidence codes: EXP inferred from experiment; IAGP association of genotype and phenotype

Genes annotated directly (2):
- CCBE1 (collagen and calcium binding EGF domains 1): EXP from CTD PMID:19911200; IAGP from ClinVar; IAGP from ClinVar PMID:16199547; 4 more
- FAT4 (FAT atypical cadherin 4): EXP from CTD

Further genes annotated to more specific terms (1):
- ADAMTS3 (ADAM metallopeptidase with thrombospondin type 1 motif 3)
